# Tetralogy of Fallot with pulmonary stenosis

Organism: Homo sapiens
Source: Human Phenotype Ontology gene annotations

The commonest form of tetralogy of Fallot characterized by pulmonary stenosis, overriding aorta, ventricular septum defect, and right ventricular hypertrophy, without pulmonary atresia, absent pulmonary valve, atrioventricular canal defect or absent subarterial conus.

Genes with this phenotype in their diseases (1):
- ROBO1 (roundabout guidance receptor 1): neurooculorenal syndrome (OMIM:620305, 1/7)

Identifier: HP:0011679
Parent terms: is a Tetralogy of Fallot
